# 17404395-TableS1b

Organism: Homo sapiens
Source: Harmonizome dataset GeneSigDB Published Gene Signatures
Set type: PubMedID
Association: gene-PubMedID associations by PubMedID of publication reporting gene signature
Measurement: association by data aggregation

Genes (16):
- SEMA5A (semaphorin 5A)
- IRS2 (insulin receptor substrate 2)
- HSPA1A (heat shock protein family A (Hsp70) member 1A)
- CCS (copper chaperone for superoxide dismutase)
- MTPAP (mitochondrial poly(A) polymerase)
- EDF1 (endothelial differentiation related factor 1)
- DGKD (diacylglycerol kinase delta)
- HYAL3 (hyaluronidase 3)
- PTGDR (prostaglandin D2 receptor)
- EHD1 (EH domain containing 1)
- ST8SIA4 (ST8 alpha-N-acetyl-neuraminide alpha-2,8-sialyltransferase 4)
- PALB2 (partner and localizer of BRCA2)
- CXCL16 (C-X-C motif chemokine ligand 16)
- SLC29A1 (solute carrier family 29 member 1 (Augustine blood group))
- WIF1 (Wnt inhibitory factor 1)
- SERPINA3 (serpin family A member 3)

Study: PMID:17404395
Link: http://genesigdb.org/genesigdb/signaturedetail.jsp?signatureId=17404395-TableS1b
